biofilm formation
Candida albicans SC5314, Gene Ontology annotations

A process in which planktonically growing microorganisms grow at a liquid-air interface or on a solid substrate under the flow of a liquid and produce extracellular polymers that facilitate matrix formation, resulting in a change in the organisms' growth rate and gene transcription.

Identifier: GO:0042710
Parent terms: is a aggregation of unicellular organisms
Child terms with annotated genes: single-species biofilm formation (168); multi-species biofilm formation (14); submerged biofilm formation (140)
Aspect: biological process
Evidence codes: IEP expression pattern; IGI genetic interaction; IMP mutant phenotype

Genes annotated directly (25):
- ERG6 (sterol 24-C-methyltransferase): acts upstream of or within, IMP PMID:37098889
- PPH21 (phosphoprotein phosphatase 2A catalytic subunit): acts upstream of or within, IMP PMID:41011426
- WOR3 (Wor3p): acts upstream of or within, IMP PMID:36696432
- QDR1 (multidrug transporter): acts upstream of or within, IMP PMID:24621232
- PBR1 (Pbr1p): acts upstream of or within, IEP PMID:41218072
- PPP1: acts upstream of or within, IEP PMID:41218072
- ATG9 (autophagy protein): acts upstream of or within, IMP PMID:39722442; IEP PMID:39722442
- SSU81 (osmosensor): acts upstream of or within, IMP PMID:39397919
- SDD3: acts upstream of or within, IMP PMID:39688394
- MRV8 (Mrv8p): acts upstream of or within, IMP PMID:32584995
- PMP3: acts upstream of or within, IMP PMID:39342747
- FLO8 (Flo8p): acts upstream of or within, IMP PMID:37098889
- MFG1 (Mfg1p): acts upstream of or within, IMP PMID:22984072
- CAK1 (cyclin-dependent protein kinase-activating kinase): acts upstream of or within, IMP PMID:27935965
- ERG251 (Erg251p): acts upstream of or within, IMP PMID:38739655
- QDR2 (Qdr2p): acts upstream of or within, IMP PMID:24621232
- FMP28: acts upstream of or within, IMP PMID:40586563
- BEM2 (Bem2p): acts upstream of or within, IGI with CGD:CAL0000177908 PMID:39688394
- YVC1 (Yvc1p): acts upstream of or within, IMP PMID:24368068
- CAALFM_C301260CA (uncharacterized protein): acts upstream of or within, IMP PMID:29726301
- QDR3 (Qdr3p): acts upstream of or within, IMP PMID:24621232
- RAP1 (DNA-binding transcription factor): acts upstream of or within, IMP PMID:36416583
- TCA17: acts upstream of or within, IMP PMID:37222596
- QCR7 (ubiquinol--cytochrome-c reductase subunit 7): acts upstream of or within, IMP PMID:36923588
- ATG1 (serine/threonine protein kinase): acts upstream of or within, IMP PMID:39722442; IEP PMID:39722442

Further genes annotated to more specific terms (173):
ACE2, ADA2, ADH1, ADH5, AHR1, ALS1, ALS2, ALS3, ALS4, ALS5, ALS6, ALS7, ALS9, AQY1, ARG81, ATG13, BCR1, BGL2, BRG1, BUD32, CAALFM_C100160CA, CAALFM_C102850WA, CAALFM_C207290WA, CAALFM_C301800CA, CAALFM_C304730CA,
CAALFM_C306700CA, CAALFM_C307460WA, CAALFM_C700490CA, CAALFM_C703830CA, CAALFM_CR01410CA, CAALFM_CR02460WA, CAS4, CAS5, CAT2, CBF1, CBK1, CCN1, CHK1, CKB1, CKB2, CLA4, CLN3, CPH1, CRZ2, CSA1, CSA2, CSH1, CSR1, CST5, CTA26,
CUP5, CYR1, CZF1, DAL81, DEF1, DHH1, DSE1, EAP1, ECE1, ECM33, EFG1, FCR3, FGR27, FRK1, GAL7, GCA1, GCA2, GCN2, GCN4, GIN4, GUP1, HAP2, HAP31, HAP5, HGC1,
HSP104, HWP1, HWP2, HYR1, IFD6, IFU5, IPT1, IRE1, KEM1, KIC1, LEU3, MDS3, MEC1, MED20, MED3, MET4, MFA1, MKC1, MNT1, MNT2, MOB2, MP65, MRR2, MSS2, NDH51,
NDT80, NOT3, NOT4, NUP85, OBPA, OBPALPHA, OCT1, PAP1, PAPALPHA, PDE2, PDX1, PEP12, PGA1, PGA10, PGA26, PGA7, PHR1, PIKA, PIKALPHA, PMT1, PMT2, PMT4, PMT6, RAS1, RBF1,
RBT5, RHR2, RIX7, ROB1, SAK1, SAP5, SAP6, SFP1, SMI1, SNF1, SNF5, SOH1, SPF1, SRB9, STE2, SUC1, SUN41, SUR7, SUV3, SWE1, TAF14, TEC1, TPK2, TRY2, TRY3,
TRY4, TRY5, TRY6, TYE7, UGA33, VMA11, VMA4, VPS1, WAR1, WH11, WOR1, XOG1, YAK1, YPK1, YWP1, ZCF15, ZCF26, ZCF28, ZCF31, ZCF39, ZCF8, ZFU2, ZNC1
